# GO0042622 photoreceptor outer segment membrane

Organism: Rattus norvegicus
Source: miEAA, miRWalk GO mature

microRNAs (1):
- rno-miR-290
